dimethylargininase activity
Pseudomonas aeruginosa PAO1, Gene Ontology annotations

Catalysis of the reaction: N(G),N(G)-dimethyl-L-arginine + H2O = dimethylamine + L-citrulline.

Identifier: GO:0016403
Parent terms: is a hydrolase activity, acting on carbon-nitrogen (but not peptide) bonds, in linear amidines
Aspect: molecular function
Evidence codes: EXP inferred from experiment; IBA biological aspect of ancestor; IEA electronic annotation

Genes annotated directly (1):
- PA1195 (hypothetical protein): enables, EXP PMID:10510241; EXP PMID:11473257; EXP PMID:16634643; IEA; 1 more
